# nuclear chromosome

Organism: Candida dubliniensis CD36
Source: Gene Ontology annotations
Aspect: cellular component
Evidence codes: IEA electronic annotation

A chromosome that encodes the nuclear genome and is found in the nucleus of a eukaryotic cell during the cell cycle phases when the nucleus is intact.

Genes annotated directly: located in, IEA (7):
- CD36_46680 (cohesin-loading factor complex subunit)
- SGS1 (ATP-dependent DNA helicase)
- CD36_07690 (uncharacterized protein)
- SNF5 (Snf5p)
- MEC1 (protein kinase)
- PDS5 (Pds5p)
- HRR25 (serine/threonine protein kinase)

Further genes annotated to more specific terms (16):
- CDC54 (MCM DNA helicase complex subunit)
- CD36_02740 (uncharacterized protein)
- SMT3 (SUMO family protein)
- RPD31 (histone deacetylase)
- CD36_20320 (SUMO ligase)
- DNA2 (bifunctional ATP-dependent DNA helicase/ssDNA endodeoxyribonuclease)
- POL32 (DNA polymerase delta subunit)
- SEN1 (putative DNA/RNA helicase)
- HYS2 (DNA-directed DNA polymerase delta subunit)
- POL3 (DNA-directed DNA polymerase delta)
- POL30 (proliferating cell nuclear antigen)
- CD36_21800 (serine/threonine protein kinase)
- CD36_22530 (protein kinase activating protein)
- HTA3 (histone H2AZ)
- CD36_63730 (uncharacterized protein)
- HOS2 (histone deacetylase)

Identifier: GO:0000228
Parent terms: is a chromosome; part of nuclear lumen
Child terms with annotated genes: condensed nuclear chromosome (3); Swr1 complex (1); nucleolar chromatin (2); Ino80 complex (2); nuclear replication fork (6); Rpd3L-Expanded complex (3)
